Paraxanthine
Homo sapiens, Harmonizome dataset HMDB Metabolites of Enzymes

Link: http://www.hmdb.ca/metabolites/HMDB01860
Set type: metabolite
Association: protein-metabolite associations by manual literature curation
Measurement: association by literature curation

Genes (27):
CYP19A1, CYP1A1, CYP1A2, CYP1B1, CYP2A13, CYP2A6, CYP2A7, CYP2B6, CYP2C18, CYP2C19, CYP2C8, CYP2C9, CYP2D6, CYP2E1, CYP2F1, CYP2J2, CYP2S1, CYP3A4, CYP3A43, CYP3A5, CYP3A7, CYP4B1, CYP4X1, CYP4Z1, NAT1,
NAT2, XDH
